GO term: gap junction channel activity involved in cardiac conduction electrical coupling
Species: Homo sapiens
Database: Gene Ontology annotations
Description: A wide pore channel activity that enables a direct cytoplasmic connection from one cardiomyocyte to an adjacent cardiomyocyte. The gap junction passes electrical signals between the cells contributing to cardiac conduction.
Identifier: GO:0086075
Parent terms: is a gap junction channel activity involved in cell communication by electrical coupling
Child terms with annotated genes: gap junction channel activity involved in SA node cell-atrial cardiac muscle cell electrical coupling (2); gap junction channel activity involved in atrial cardiac muscle cell-AV node cell electrical coupling (1); gap junction channel activity involved in AV node cell-bundle of His cell electrical coupling (3); gap junction channel activity involved in bundle of His cell-Purkinje myocyte electrical coupling (1); gap junction channel activity involved in Purkinje myocyte-ventricular cardiac muscle cell electrical coupling (1)
Aspect: molecular function
Evidence codes: IDA direct assay; IMP mutant phenotype; NAS non-traceable author statement

Genes annotated directly (2):
- GJA1 (gap junction protein alpha 1): enables, NAS PMID:1696265
- GJA5 (gap junction protein alpha 5): enables, IMP PMID:16790700; IDA PMID:23348765

Shown not to apply (1):
- GJD3 (gap junction protein delta 3)

Further genes annotated to more specific terms (2):
GJC1, GJD3
